# CENP-H-I complex

Organism: Homo sapiens
Source: Harmonizome dataset CM4AI U2OS Cell Map Protein Localization Assemblies
Set type: biological term
Association: protein-biological term associations from integrated AP-MS interactions and IF imaging
Measurement: association by data aggregation

Genes (8):
CENPH, CENPI, CENPN, CENPO, CENPQ, CENPT, DHRS12, ITGB3BP
